Organism: Homo sapiens
Source: ChEA3 tissue library, brain
Content: genes co-expressed with the factor in samples of this tissue

Co-expressed genes (300):
RP11-481K9.4 RP11-804M7.2 RP11-416L21.2 RP11-396C23.3 ACTR3P3 B3GNT2P1 HLA-G P2RY10 RP11-344L21.1 FTH1P5 FTMT EIF1P4 RP11-344H11.5 RP11-451J24.1 SNAP23P1 RP11-1036E20.7 SNRPCP15 FTH1P2 RP11-76H14.5 CYCSP48 PFN1P11 AP000593.5 RP4-580O19.2 RP11-305L7.5 LGMNP1
RP11-716A19.3 RP3-432I18.1 RP11-385M4.2 RP11-329A14.2 CCNQP3 SNRPCP8 RP11-543B16.2 PFN1P10 CCNQP2 CD3D RP11-815J4.5 SDC4P AC114755.4 SAR1AP1 UBE2WP1 CCNQP1 UBBP1 RP11-549B18.3 SLC25A5P5 PRR13P4 SLC25A5P8 RP11-322A17.1 SUMO1P1 RP11-147K6.2 COX6CP16
CFL1P4 RP11-361A23.3 RP11-30K9.7 SAA2 CTD-2060F24.1 LIPJ RP11-77P16.1 FTLP16 COX6CP10 SIGLEC17P RP11-514O12.4 RP11-452K20.1 GNAI2P1 RP11-126D17.1 AC006445.6 AP1B1P2 AC104389.32 RP4-744I24.4 GAPDHP29 RP4-654C18.1 UBBP3 CYCSP27 POTEKP HPRT1P3 ACTBL2
KB-1205A7.1 RP11-467L13.4 RP11-219G17.6 CNN2P10 UBE2Q2P9 CYP4F9P GPX1P1 ATP5MC1P6 ACTG1P21 RP11-615I2.3 COX5BP1 SPI1 AC092573.2 RP11-249C24.12 RP3-406A7.1 MTHFD2P3 AC079112.1 RP13-313G19.2 AC079305.5 IGKV3-11 RP11-136G2.1 RP11-958J22.2 ARL6IP1P1 NCF4 RP11-109P14.8
AC000077.2 CAP1P2 HINT1P2 PTP4A1P2 SDHDP2 RP11-177C12.4 AC009474.1 ALDH7A1P3 DAZAP2P1 ATP5PBP7 LA16C-3G11.7 RP11-804H8.5 SLC31A1P1 RP3-400B16.2 HLA-N POTEJ RP4-803A2.1 RP6-29D12.3 GMFBP1 RP11-59O2.1 DYNLL1P3 TECRP2 CLIC1P1 PGAM1P2 CTC-448F2.3
NECAP1P1 AC005795.1 RP11-166J22.1 PSAT1P2 TUBB1P1 CXCR3 CTB-1I21.2 RP11-164N20.2 HPRT1P2 RP11-365O16.1 RP5-837J1.1 RP11-253I19.4 GAPDHP44 AC114737.3 HLA-K RPS15AP9 CTD-2533K21.1 SHC1P1 RPS4XP21 BTF3P7 RP11-472F19.1 ATP5F1BP1 RPL7P5 VDAC1P10 RP3-426I6.2
RP11-641C17.1 RP11-440K22.1 RAP1BP1 CD2 THAP12P6 C3AR1 MRPL2P1 P2RY10BP RP11-96C23.12 RP11-467N20.7 FCF1P4 CTD-2350C19.5 VTI1BP3 GOT1L1 RP11-480I12.2 UBBP4 ALDOAP2 NUTF2P3 AC113404.1 MT1P3 TUBB8P6 TUBB4BP7 RP11-555H23.1 RP11-392C20.1 NUS1P4
RP11-672L10.5 AC099535.4 RP11-92C4.4 RP11-6F2.3 PSMD8P1 PKMP2 AC090804.1 YWHABP1 NUCLEOLINP2 MRM3P2 C1DP2 BTF3P9 GAPDHP63 TRAV3 HMGB1P12 RP11-471J7.1 RP11-241F15.9 CTD-2501O3.2 CTA-714B7.4 VWA8P1 ALDOAP1 TUBB8P9 RPL35P5 CTD-2132H18.3 RP11-379K17.2
CCR5 FTH1P16 RP11-252C24.2 ATP6V1E1P1 RPL17P51 TMED10P1 IGHM PFN1P1 AC021021.1 IGKV2-30 RP5-1158E12.2 BMI1P1 AC111200.7 H3-5 RP11-82H13.2 HSPA8P14 TRBC1 PKMP4 EIF4A1P10 PRPF38AP1 CYP4F10P GAPDHP51 DPP3P1 RP4-631H13.6 CHCHD3P1
AC010095.6 TRBV11-1 AC083862.6 RP11-60C6.8 PPIAP22 CYP4F23P XTBD1P1 RP11-286H14.4 TRAV8-4 RP11-28P17.3 PKLR TRBV11-3 CCL17 TOMM20P2 EIF4A1P6 PSMA6P1 CCT4P1 RP11-307I14.2 RP11-1180F24.3 GS1-590J6.2 PRKAR1AP1 TRAV21 EIF5P1 PEBP1P2 PAICSP2
HCK RP11-96J19.1 IFNG AC108039.1 LCP1 HNRNPCP10 RP1-241P17.4 NUTF2P7 RP11-267N12.2 IGLV1-44 C16orf90 RP6-191P20.3 UGT1A6 RP11-241J12.3 RP11-758G22.1 GAPDHP65 TRBV6-5 VTA1P2 RHBDF1P1 RP1-101G11.2 IGLC2 RPSAP28 CCL22 CYCSP42 TRAPPC2P2
RP11-343B5.1 TRBV27 FTLP17 IGHV4-4 CTB-85P21.1 CD5L RP11-8J9.5 ATP5MC2P1 IGHJ6 RNF126P1 IGLC3 RPS15AP25 RP11-215P8.1 SNRPGP8 IGLV3-1 RIOK3P1 RP4-724P12.1 IGLV2-11 PPIAP9 CYCSP1 KRT8P4 IGKV1-16 PIK3R5 BET1P1 RP11-278L15.3

Transcription factor: BATF (basic leucine zipper ATF-like transcription factor)
